Organism: Homo sapiens
Source: Harmonizome dataset GO Biological Process Annotations
Set type: biological process
Association: gene-biological process associations from curated gene annotations
Measurement: association by literature curation

Genes (17):
ACSL6, CYP4A11, CYP4F2, EDN1, ERFE, IL1B, MAP2K6, MAPK9, MIF, OXT, P2RX4, P2RX7, PLA2G10, PLA2G6, PLA2R1, TNFRSF11A, TNFSF11

Set: positive regulation of fatty acid transport
Any process that activates or increases the frequency, rate or extent of fatty acid transport. (Gene Ontology, GO_2000193)
Link: http://amigo.geneontology.org/amigo/term/GO:2000193
